AGGGGCU
Homo sapiens, miEAA, miRBase Seed family mature

microRNAs (2):
- hsa-miR-6085
- hsa-miR-6813-5p
